# Cerebral Aneurysm

Organism: Homo sapiens
Source: Enrichr library DisGeNET
Set type: genes associated with a disease
Resource: https://www.disgenet.org

Genes (53):
- ACTA2 (actin alpha 2, smooth muscle)
- AGT (angiotensinogen)
- APOE (apolipoprotein E)
- ARHGEF7 (Rho guanine nucleotide exchange factor 7)
- ASCC1 (activating signal cointegrator 1 complex subunit 1)
- CCL2 (C-C motif chemokine ligand 2)
- CD40 (CD40 molecule)
- CD68 (CD68 molecule)
- COL3A1 (collagen type III alpha 1 chain)
- COL4A1 (collagen type IV alpha 1 chain)
- COX5A (cytochrome c oxidase subunit 5A)
- COX8A (cytochrome c oxidase subunit 8A)
- CPOX (coproporphyrinogen oxidase)
- CXCL1 (C-X-C motif chemokine ligand 1)
- CYBA (cytochrome b-245 alpha chain)
- DUOX1 (dual oxidase 1)
- DUOX2 (dual oxidase 2)
- ESR1 (estrogen receptor 1)
- ETS1 (ETS proto-oncogene 1, transcription factor)
- GAA (alpha glucosidase)
- GANAB (glucosidase II alpha subunit)
- GDF1 (growth differentiation factor 1)
- IL6 (interleukin 6)
- KDR (kinase insert domain receptor)
- MIR370 (microRNA 370)
- MMP13 (matrix metallopeptidase 13)
- MMP2 (matrix metallopeptidase 2)
- MMP9 (matrix metallopeptidase 9)
- MPO (myeloperoxidase)
- MT-CO2 (mitochondrially encoded cytochrome c oxidase II)
- NCF1 (neutrophil cytosolic factor 1)
- NFKB1 (nuclear factor kappa B subunit 1)
- NOS3 (nitric oxide synthase 3)
- OCLN (occludin)
- P2RY12 (purinergic receptor P2Y12)
- PCNT (pericentrin)
- PDE4A (phosphodiesterase 4A)
- PLOD3 (procollagen-lysine,2-oxoglutarate 5-dioxygenase 3)
- PPP1R13L (protein phosphatase 1 regulatory subunit 13 like)
- PTGES (prostaglandin E synthase)
- PTGS2 (prostaglandin-endoperoxide synthase 2)
- REN (renin)
- RNH1 (ribonuclease/angiogenin inhibitor 1)
- SELP (selectin P)
- SEMA6A (semaphorin 6A)
- SHC3 (SHC adaptor protein 3)
- STAT1 (signal transducer and activator of transcription 1)
- TCN2 (transcobalamin 2)
- TJP1 (tight junction protein 1)
- TLR10 (toll like receptor 10)
- TLR4 (toll like receptor 4)
- TNF (tumor necrosis factor)
- XCL1 (X-C motif chemokine ligand 1)
